Organism: Homo sapiens
Source: Enrichr library Rummagene signatures
Set type: gene sets mined from supplementary tables of open-access papers
Resource: https://rummagene.com/

Labelled down (176):
FBXO44, HSP90AB3P, FGF18, RPS23, PTGDS, CD24, FOXC1, RRAD, IRX5, COL13A1, UBE2QL1, TNNT1, RPL23, GNG11, STC2, SLC2A1, RPL26L1, JUND, SC5D, EML1, FAM89A, RPL26, STARD4, NRXN3, SMARCA1,
RPL24, SPINK4, PPP1R14C, ZNF385B, PLP1, HNRNPC, NPM1, RPS7, HSP90AB1, PRRX2, HNRNPCL4, PDGFRB, RPS20, RPS24, RPL17, SCN5A, RPL36A, RPL12, SPRY1, TRH, SEMA6D, IER2, WNT5B, DLL3, MAFB,
PSMG4, MSMO1, BTG2, RPL11, NRP2, CEACAM21, LSM2, S100A11, CDKN1C, RPS17, NPPA, PRDX4, RPS15A, ACTN3, S100A6, SIX1, TSHZ2, DES, NCBP2L, CNBP, DDIT4, DRC9, SGCE, RPL18, PTPN11,
PDPN, ADRB2, RPS3, EGR1, TUNAR, DOCK11, ANGPT1, RPS14, MIF, PXMP4, TMEM176A, FLT1, SNAPC1, TLE4, FDFT1, RPL34, LRIG3, CMTM7, RPS4X, PTMA, TKT, SMOC1, RPS18, SLC2A14, ODAM,
NCBP2, RDH10, RPL18A, NOP10, RPL32, BID, FOS, SLC2A3, SMPX, IGFBP2, IRX2, TRAPPC6A, ENO2, ID1, LIX1, ALCAM, NKAIN1, TFPI2, RPS3A, HILPDA, SPINK5, RPL29, HNRNPCL1, NR4A1, ABCA7,
AMELX, RPL3, RAN, FADS1, BST2, FAM162A, RPL5, CRABP2, EIF4A1, RPL39, CACHD1, BMP10, ERCC1, PJA1, ANKRD37, LDHA, RCAN2, EBF2, IL17RD, PLP2, HNRNPCL2, LHX1, SPRY2, PRDM1, PRSS23,
WDR54, NR1D2, BEX3, CDKN1A, ELL2, TCEAL8, SPOCK3, SQLE, HEY1, GPN3, JAK3, SMS, IRX1, NAV1, PERP, SEMA3A, VAMP5, RPL9, VCAN, ISOC1, SLC27A6, AMELY, AHNAK2, TESC, FAM199X,
RFLNB

Gene set: PMC10156167-elife-86206-supp4.xlsx-KO CM ENH3KO-Down-Regulated Genes
Study: PMC10156167
